Organism: Macaca mulatta
Source: Gene Ontology annotations
Aspect: biological process
Evidence codes: IEA electronic annotation

Genes annotated directly: involved in, IEA (5):
EMILIN1 POPDC1 RGCC SMAD3 SMAD4

GO term: positive regulation of extracellular matrix assembly
Any process that activates or increases the frequency, rate or extent of extracellular matrix assembly.
Identifier: GO:1901203
Synonyms: up regulation of extracellular matrix assembly; up-regulation of extracellular matrix assembly; upregulation of extracellular matrix assembly
Parent terms: is a positive regulation of cellular component biogenesis; is a regulation of extracellular matrix assembly; is a positive regulation of extracellular matrix organization
Regulates: positively regulates extracellular matrix assembly
